podocyte foot
Homo sapiens, Gene Ontology annotations

A cell projection of a podocyte (glomerular visceral epithelial cell) forming a foot-like structure projecting from a podocyte primary projection, that wraps around capillaries of a renal glomerulus. Adjacent feet (pedicels) interdigitate, leaving thin filtration slits between them, which are covered by slit diaphragms.

Identifier: GO:0098846
Synonyms: pedicel; podocyte foot process; secondary podocyte projection
Parent terms: is a plasma membrane bounded cell projection
Aspect: cellular component
Evidence codes: IDA direct assay; IEA electronic annotation

Genes annotated directly (2):
- GLCCI1 (glucocorticoid induced 1): located in, IEA
- SLC43A1 (solute carrier family 43 member 1): located in, IDA PMID:19443642
